Organism: Homo sapiens
Source: Enrichr library ChEA 2022
Set type: target genes near binding peaks of a transcription factor in ChIP experiments
Resource: https://maayanlab.cloud/chea3/

Genes (1553):
RRAD, CRKL, OR10W1, SYCP1, CHRNA3, SLC36A3, ERI2, CCDC30, SACK1E, MAN1C1, PLEKHA5, FBXL14, GABPA, UMPS, HLA-DRB5, SLC6A13, ZNF626, ZNF775, UNC5D, CRISPLD1, MMACHC, ZNF573, LYN, LPAR3, TMEM216,
IRAK1BP1, SLC22A2, BACH2, GALR2, CHEK1, ENTHD1, RPS29, HNRNPA0, DDX43, MDH1B, DEPDC1B, OR8B3, OR10A3, RHEB, HIRIP3, PDCD7, ENHO, HIC1, DLGAP5, ASAP3, ZRANB1, TBC1D7, NAGA, ULBP2, NFKBIB,
ERBB3, NSMCE2, SH3BGRL2, DMC1, SDK2, OR52L1, VHL, GBX2, DMPK, RAD23A, CCNYL1, NOL10, GUF1, GAA, COX8A, VPREB1, CIB2, HYI, TRIM67, GADL1, USP6NL, SHC2, TPH1, PPWD1, AP1M1,
EFHB, CTAGE9, ACAT1, HLF, FPR2, HSD17B13, DAP, PPIP5K2, CLDND1, PABPC3, CLEC18C, ITGB1, CA3, LRFN3, TXNIP, NPBWR1, FBRS, TP73, KRT33A, VDAC1, TUBB6, MAGED1, UBR4, RPTN, CPS1,
CCR10, GREB1L, ACRBP, CDA, GNA11, CCL19, PABPC1, LETMD1, APOBEC3B, RELB, KCTD11, MRPL23, PKDREJ, AGAP3, PLEKHO1, ACAT2, SLC4A1AP, REC8, PFKFB3, SYVN1, EIF3L, PRRX1, CD109, EIF4G2, RBM22,
EDC3, SERPINA10, ERF, SCGB1D4, CCR4, DEPDC1, TCF15, CELA3A, NAPSA, SEMA4D, LRPAP1, HSPB8, MGAT3, SHROOM4, RNF2, IL22RA1, OR7A10, KCNA6, TMEM11, PDIA5, CS, IER3, OR51L1, SNTN, FILIP1L,
NDUFA3, GGT1, NPHP3, SLC25A19, GIMAP5, STARD6, ANKS3, TCERG1L, PIK3CB, NR4A1, WDR33, RAB24, GPR20, SDC2, NAB2, TRIB3, HS2ST1, PARD3, NLRP11, SHISA5, MARK3, VPS37B, KLHL29, FBXO43, AP1M2,
LTB, ANKRD46, STYX, NUFIP1, TMEM106C, PITX3, PDS5B, ZDHHC21, RAB4A, RERG, RNF181, M6PR, RPL5, MOS, PARP10, TDRD10, ZNF704, NPFF, AHCTF1, HIC2, F2, EIF4EBP2, NFIC, TMEM147, NFXL1,
CDK6, NCKAP1, KCTD2, MUC16, KCNRG, NEIL1, UBN1, OGFOD2, SPOCK2, GRHPR, INHBB, CEP164, TULP4, ZNF407, LOC728392, FNDC5, SLC10A7, WNT3A, CD69, PUS3, STX1B, DNASE1, KIT, GTF3A, STEAP3,
KLF6, TTLL1, UCN3, XRCC2, TAS2R60, SUV39H2, ATP2B1, PELI2, NEK1, DYNLRB1, ERMAP, CILP2, ECM2, SLC37A1, PRPF19, OR10H5, HLA-F, GRIN1, MTCH2, CLGN, SLC38A9, SLC12A5, TRIM24, GFRA2, ZNF529,
RDM1, NDUFA7, ZNF335, MYO10, PAFAH1B1, SLAMF8, GYG2, HCRTR2, HIF3A, TG, CYP2S1, B4GALNT4, TAF9B, MAZ, FPR3, RIPK1, ASPHD2, SCAND1, DPY30, PHF8, GGN, TUBB2B, SLC22A6, PRRT2, SIGLEC12,
DAOA, MARCKSL1, APOL3, LRRC1, SNX19, OR5AS1, LCE4A, ARL4D, KIAA1549, OR4M1, ATP1B2, SH3BP5, LRRC32, S100A7A, DNHD1, DHRS13, GON4L, ACTR5, OR6X1, KCTD13, CYSLTR2, CD2AP, ADCYAP1R1, NINJ1, FBXO6,
CRY2, ZNF90, OSGEP, RBM12B, PTTG2, SDC1, ITGB3, CHAF1B, SMARCA2, DAZAP1, CXCR2, AGR3, TMEM200B, FEV, MKI67, POLD2, TMEM200C, RRM2, TRAPPC4, YWHAQ, CXXC1, GOLT1A, AQP7, PARP3, RBM44,
CLDN19, HORMAD2, PATE4, ZKSCAN3, LMO7, EMCN, SLURP1, HLX, PRL, CYP2W1, USP36, PIKFYVE, MDFI, CDK20, PKP2, SLC16A5, LY86, RPL23A, STON2, AOC2, NAALAD2, TMEM52, OR4E2, SCRG1, DIDO1,
MMD, WFDC10B, PDZD8, KCNA10, NUAK1, CCL2, CCDC61, KCNJ6, PLA2G3, CSF2, RPL17, DYRK4, AEBP1, ZNF333, SHISA6, MC2R, SLC47A2, SLC35E1, MORC2, SIPA1L3, WDR48, ACTR2, NUP155, DCAF5, IL34,
MAP3K3, POTEB, KIF13B, FLNA, AQP6, SYT9, OR6B2, RAPGEF2, NUMB, ASGR2, ZNF445, RNF6, RNGTT, SENP6, REEP1, MUC12, CFLAR, ARMC7, CENPA, ZCWPW1, GK3, PNP, KRTAP20-2, PSKH2, OR7A5,
VEZF1, SPINK1, VN1R2, BNIP3, TNFRSF10D, FTSJ1, SPNS3, EMP3, HSF2, LHX9, PRPS1L1, CISD1, NUDT15, IL21R, PRIM1, PPM1K, NRXN3, P4HTM, OTX2, SLC28A1, MEF2B, FIP1L1, PRPF4, ABCC9, ARRDC4,
KBTBD2, LIN28B, MGRN1, JPH2, TSPO2, PRRX2, TCN1, OR5M1, MTA2, AQP4, TMEM31, MTHFD1, RBL1, DLG1, MAG, TPPP3, CD276, CLEC3B, PAN2, LENG8, ZSCAN4, PDCD5, PHYHD1, GCK, MCF2L,
IL23A, CDC50B, CDK5RAP2, ACTB, NIPAL3, ZNF91, CCDC112, KRT2, VAMP3, TPD52, YIF1A, KRT37, SREBF1, DSG3, THAP8, PKP4, ADCY2, SLC38A1, ZFYVE26, KIF1B, TM9SF4, PRAMEF17, SLC22A9, TMEM202, ANP32E,
AGPAT4, SGCD, SERPINC1, SEC22C, TRNP1, ATP2B3, TLK2, PSAPL1, SPATA2, THAP3, OR8G1, SPINT1, ENPEP, PCDHB10, TNP2, ZNF12, NEK4, OCM2, SEC63, MYPN, ZNF492, ZNF805, WFS1, FHIT, MRPL54,
TLR9, MAD2L1BP, PLIN4, RNF103, ZSWIM6, HMGCS1, ZNF254, APOA1, STARD3, PDCD10, PALM, COX7A2L, ERC2, CPAP, FBN3, GOLIM4, NLGN1, BCL10, PLXNA4, PNMA3, AKAP12, DOK6, SNX29, ADM, DPPA2,
ROR1, TAAR2, NPAS1, MRPL17, JUNB, ZNF70, USP38, FSHR, EMX2, YTHDF2, EVX2, CDH8, TAPBP, TGFB2, ATP6V0D2, CMTM5, NUDT8, COPS6, RFPL1, CRMP1, CALHM2, FLYWCH2, HINT3, ZNF814, ANXA8,
ALAS1, EIF1AD, GOLGA6L10, NTSR2, APOL1, RPS3, STK32C, USH1C, ST8SIA1, PPIAL4G, TNFSF15, OR4D11, DUOX2, HMGB2, DNAJC16, UBASH3A, TMEM204, HPX, SOAT1, NUDCD2, SPATA21, SP8, ST14, ABCB10, CCDC138,
POLR2E, PEX5, CDH16, HTRA1, OPRK1, ATRN, PLEC, CAPZB, ITSN1, GMPPB, SYDE2, B4GALNT1, GSTA1, MCM6, KCNAB3, CDX1, DKK4, MARS2, CPNE4, MKNK1, RPA2, HOXD12, FAM20C, RAB35, TREM2,
CEP97, VMA21, HCRTR1, ZSCAN23, SNCAIP, RPL6, CYB5R3, NUBPL, KRT15, SHC1, MAFK, LDLRAP1, MAP6D1, MBNL2, MFSD1, LAYN, PELI1, CDAN1, ISM1, CYTH4, HUS1B, TMIGD2, CCDC127, FAM131A, ECHDC1,
BCL6, ANKRD45, ACACB, SPRR2A, OR5V1, TMEM108, SCG2, ELFN2, TM9SF3, CD1D, OR52I1, NIP7, SUPT5H, CDC27, XYLT1, FRY, RAB40A, RILP, NEUROD1, LHFPL4, COL23A1, JAKMIP1, SYT12, WFDC10A, SAP18,
OBSCN, MTIF3, ATG4B, KIFC3, SLFN13, SLC39A4, SLC20A1, TM4SF5, MACROD1, MON2, CREB1, DGCR6L, ATP6V1E1, CNPY2, KIF17, RAPSN, SCN1B, RDH16, VCF1, TCF21, WFDC2, FKBP11, ANKLE1, FCGRT, DDR2,
GPHRA, LYZL1, KRTAP6-1, LRRTM1, ACE, AKR1A1, MLF2, NPW, EDDM3B, SOD2, ZNF451, ADIPOQ, SCN4A, RPL36AL, VAMP8, TMEM109, TJAP1, PLAG1, RNF13, MLXIPL, BPGM, HOXD3, OR2A4, WDR26, ZNF699,
CAV3, PCYOX1L, KIF22, PBOV1, TRIT1, HOXB3, PHACTR3, OR8A1, MPP4, ENPP3, POLR2B, LAG3, LCTL, CA2, PIPOX, FKBP3, SPATA3, ARX, PREX1, DYNLRB2, MFAP4, FRMD4A, SLC44A4, ADIPOR1, FKBP2,
IMPG1, RTN2, MSRA, PCDHB11, KLHL25, SLC39A13, TMEM107, KCNK16, FZD10, RBM34, PPP2R5B, PHF5A, LGI1, EVX1, MYO5C, TMF1, DEPDC5, TRPV4, TRAM1, ACSL6, PTPRU, HSD17B2, DCP2, TRIM29, SLC4A1,
FBXO17, CCDC81, OSBPL7, MICAL1, GSN, USP44, ASB10, MSX2, TNS3, AUTS2, SNX24, PLCG2, KLHL26, RFX4, ALPL, LPAR1, IGLON5, HLA-DOB, ARID5A, ASCL2, IL17RD, CELA3B, ICA1, BANP, TMEM41B,
ACSF2, SCN2A, PFN3, FCHO1, KIF11, ORM1, SNX22, TSC1, RFC3, EML6, VGLL4, SLFN12L, PSPC1, LBR, TAF6L, SAAL1, TUT1, PTCH2, HRH4, RASD1, UBE4B, CIB1, TFAM, TRIM28, KREMEN1,
SLC25A39, ZNF836, DGKQ, MAST4, ANGEL1, IL7, SIDT2, PJA2, TMEM114, INMT, NDUFS7, TMEM61, CRYBB2, GBP3, YEATS2, NCALD, DEFB136, MUC2, CYP2A13, OR6C68, NECAP2, RHCE, PDIA4, MYBPHL, GORASP1,
BCL2L10, REXO2, HEATR4, IRF2, CTSF, ISX, PIK3CG, CALHM3, SLC10A1, AGBL2, CXCL3, ATAD5, STOML2, PTCRA, FBP2, THAP9, CTXN2, IRF2BP1, GPATCH4, CT45A2, PRH2, PTPN9, CHMP2A, SLC25A41, NEDD1,
BEGAIN, SPRR2D, CCL5, WNT4, SLIT2, HYAL2, HERPUD2, CBX6, ZNF688, DHRS1, UBA6, UQCRC2, KLB, HSD3B7, CLIP4, OR9I1, TEX2, ARAP1, THEM5, BIRC7, NEXN, SCAP, CLIC6, NBR1, RDH12,
ZFP28, MYF5, YTHDF1, COLEC10, TYW1, FBL, SLC75A1, RGS11, CTNNA1, SLCO6A1, GRIN2A, ROPN1, SPRR3, SNAPC2, TRIM68, OR6C76, NEUROD6, DNAJA1, COQ10B, FGF10, ZNF141, MYB, LHX6, RELT, ZC3HC1,
TBX20, SCARB1, DEFA4, DNAH2, CTSS, SPG21, LIN28A, TRPM5, MTMR12, NCAPH, ADAMTS13, FRG1, EPB41L2, ALOX15, AQP5, B3GNT2, MED13, VMO1, OGDH, PLAA, NRBP1, CLCNKA, ZNF782, EVC, TGFBR3,
HOPX, PHF21B, LRRC31, TWF1, RALGDS, ESX1, ZNF266, SMARCE1, LOXL4, PCDHGB5, CDH17, CSTF1, POMC, EPO, PITX1, MMS19, SUMF1, LRRC28, ADARB1, EXOSC8, DDO, ASXL1, ENSA, PDCD6IP, OTUD1,
GCNT3, PDZRN4, MYOZ2, DPYS, PRR7, FAR2, VWC2, KCNK1, CTBS, KLF15, MAP7D1, XKR7, HBS1L, SQLE, EIF4E2, KRTAP4-2, CDC42BPA, OR52A1, LONP2, NPEPPS, RAB27B, EFHC1, OPLAH, OR51D1, FLAD1,
GUCA2B, CPA1, PFKFB4, HIPK4, CYCS, FOXRED2, EGLN2, ITGA10, TM4SF19, ENKUR, THPO, GPRC5D, PLIN5, GIMAP2, ACSM5, DCTD, LDLRAD2, STAMBPL1, ABCD3, OR51B2, BAZ1B, ELMO3, CELF3, GTSE1, CRLS1,
NDRG3, SPR, CKMT1A, AKR7A2, KALRN, CFC1B, STK32A, MYO6, COX7A2, TMEM278, TMEM59L, PIRT, SYNGR2, GGA1, CHGB, IGFL3, ZNF837, PIWIL4, CLDN16, AIRE, CARHSP1, RPS21, NSUN2, SLC16A12, UBLCP1,
DPP3, KRTAP19-5, SFT2D1, CYBRD1, FAP, AP4B1, IFITM3, ATP8B3, OR51F2, SLC41A3, FUBP3, RPIA, MRAS, TXNDC2, ZBTB3, TSGA13, PPOX, GIMAP4, LIM2, CEP57, CFD, CPA3, LILRA6, GRAMD1A, SLC6A6,
CLSTN1, NDST3, SLC7A6, CALN1, C1R, CDK16, LIPA, CPT1A, LSM2, VPS11, PAK1, EIF2B3, ELOVL3, DHDDS, R3HDM2, TLR6, INPP5F, PLEKHA4, FAM177B, RUNX1T1, NCKIPSD, ZNF398, AKR1B15, B3GALT4, PJA1,
CDK5R1, ETFA, OR10A7, CHST15, NFKBIE, KRABD3, LRRC3B, TEX14, FGB, ZCCHC8, NECAP1, LRP6, PTPRG, ITPR3, HOXA4, NFATC3, TYK2, LYSMD2, MAP4K5, DEFB132, MESP2, ARPC1A, SLC5A12, ADCY6, SPRY2,
PGLYRP2, BST2, TOR1A, KCNE3, LYZL6, SOX17, CHMP4C, SPTLC3, MRFAP1L1, PTPDC1, MFSD2B, CDCA7L, GLI2, TMEFF2, CHP2, TPCN1, PLEKHH3, MCM2, CRCT1, APP, GABRR1, ETF1, RSAD2, CCDC157, TMEM222,
DAXX, CD5, PTPRK, ARL6IP4, C2CD4A, KCNG4, BEND5, LOC93622, POPDC2, DONSON, ACHE, OXSR1, ISOC2, ANGPTL2, HSD17B12, NR5A2, C2CD2L, SLC2A12, HERPUD1, LYPD3, SMG1, RASGRP3, OR6A2, CX3CR1, CLEC3A,
TOP2A, MMP21, MC3R, SCUBE3, CLK2, ATXN10, SDF2L1, ZFP36L1, DEFB1, ZNF155, TMEM168, TCEAL7, RNF135, PRNP, CST5, SRRT, LENG9, PLD1, KCNA5, ASZ1, ISL1, POM121C, RNFT1, IFI30, ZHX2,
GRIA4, ZPBP2, GFPT1, TLR7, CRTAP, DNAJC6, TTLL10, ENTPD6, TGM4, IZUMO1, CXCR6, RTKN, SLC24A3, SNX17, MBLAC2, DENND1C, TIFAB, ELSPBP1, DNAJB1, ID4, SSTR4, PTER, TARS2, PPP1R14A, CYP3A43,
AP3S2, EZR, SFI1, MPST, KNG1, PRDM1, RPS15, RAB12, LAX1, ZNF578, APOD, ZNF48, LAMC3, PTK7, MYO1D, PIGB, CDH23, NAT10, FOXF2, STOML1, SNX2, NUP54, OR1J4, TOR3A, EXD2,
NXPH1, OAZ3, RPS4X, ST6GALNAC2, SLC4A5, HRNR, PACRG, UTP14C, TIMM8B, KRT34, SMARCA4, CBY1, HOXA7, TRERF1, COPS7B, ZNF565, LGALS1, FAM124B, CDK17, CDC14B, DENND4A, BIRC2, NOP2, TMEM135, BUB3,
LANCL1, SH3BP2, COPS8, TRAPPC6B, IL31, TUBB2A, ISOC1, ZNF598, INVS, DLX2, BTBD10, LDLRAD1, CD74, WDR35, PLA2R1, PREX2, MPPED1, OR8B8, CD180, ACOT6, CEMP1, GFAP, PROCA1, IFNA8, ACSL5,
IPO9, CSF3, RIPPLY2, ACOT12, LSAMP, ZNF7, MRC2, GPRC5A, CATSPER4, ESPN, GGT7, MATN2, MEF2A, MRPL38, SDCBP2, HRH1, P2RY6, DEXI, BCDIN3D, MAP2K3, PM20D2, IL11RA, MYO9A, IGF2BP2, DFFA,
DNAJB5, CASP5, KIF18B, ZNF280C, OR5AK2, CCDC70, RBMS2, CD52, SETD1A, STAP2, DNAJC9, MANF, VPS33A, SLC1A2, PCBP4, KCNB2, NEU3, BCAS4, MTMR14, ARMC5, ATG4C, OAF, CYP4F12, MYBPC3, ARHGEF38,
CCDC74A, MARK2, SGTB, TUBA8, SULT2B1, ITGB8, ADARB2, ARHGEF4, TIRAP, DMWD, CXCL2, TRIML1, COL9A3, SMARCAL1, GJA4, KCTD17, PHPT1, PLXNC1, PON1, CLEC14A, GPBP1, MS4A1, ABHD12B, ANP32B, EPHX1,
ADRB2, CMTM3, ACTR3B, CCDC134, DUSP1, CD68, ACTL7A, VPS13D, MACF1, SIGLEC6, NID2, PSTPIP1, PROM1, SUMO2, LGALS3, SYP, VAC14, ACAP3, MNX1, ANKRD6, YY1, SULF2, MARK1, SYNJ2, ZNF280B,
OR5T3, CUX1, SNAPC5, TLL2, KLK2, CNOT6L, IFNA21, SIGMAR1, STARD10, TRIM31, ZBED8L, UBA5, IFIT1B, TMEM81, CYP2D6, NMBR, OPALIN, FMNL2, SCLT1, IL25, CRISP2, MCM5, PYROXD1, MAN2A2, TPRKB,
TRA2B, SOX4, CNKSR1, PCOLCE, TMEM120B, B4GALT2, DDX10, CCL27, RPH3AL, SYNGAP1, RTP3, ATP6V1E2, HLA-DMA, ST6GALNAC1, COL27A1, PYGM, TNNT1, EXT2, NOC2L, SETDB1, OR10H3, MRPS21, ALOX12, FSD2, AP1G1,
TTYH3, DMTF1, ZNF846, LDLRAD3, RUNX1, CISH, SEC23A, ELFN1, CD200, APOH, CSF2RB, PCDHGA5, TMEM40, SLC6A9, ENPP7, TP53I13, CSMD3, WEE2, TTC28, RNF146, SCARF2, SLC5A10, RPS27L, AKAP8, NUP133,
RNLS, CDC42BPB, OR2A14, TLCD1, PCDHGA4, PRCP, RCC2, PSMC4, GLRX, HS6ST1, SOD1, CSF1R, LARP6, RASGRF1, TAS2R3, KRTAP4-3, MOAP1, HK1, ECSCR, SPPL2B, FAM181A, PCDH20, PGPEP1L, FAM81A, TMEM80,
ZNF710, ILK, ZFP1, SLC45A1, FBXL19, SLC8A3, ATP2A3, CLDN1, VAMP2, MED18, DOCK2, ATP4A, ZBBX, DNAJC12, PADI2, ATRNL1, FAU, BPY2C, CPSF1, CCRL2, HEATR6, KCNC2, GIMAP1, CCDC9, CNTFR,
ARF1, ASPA, GBF1, MAN2A1, KCNK13, ZNF280D, RTBDN, MED24, OR5H1, OR4D10, OR1L4, SIL1, ZNF527, RNF19A, CUL1, OR2J2, OR52I2, NCAPG2, CAND1, ZNF853, AKR7A3, TOPORS, GPR148, CDC42, GINS1,
MYO9B, VCF2, C1S, OSMR, FABP3, SFRP5, LIMD1, WDR82, TACR2, DNTT, CLDN2, ZNF766, VCPIP1, CADM1, IFNE, APAF1, URB2, FANCL, PTBP1, SYNJ1, SUSD5, KIF26A, ABLIM2, SNX10, HNRNPA1L2,
ZNF570, GTF2A2, ESYT1

Gene list: EBNA1 20929547 Chip-Seq RAJI-cells Human
Study: PMID:20929547
